Organism: Homo sapiens
Source: ChEA3 tissue library, other lower GI
Content: genes co-expressed with the factor in samples of this tissue

Co-expressed genes (300):
ABCB5, C5AR2, CEACAM8, ATAD3C, MEMO1, SNX29P2, FAM110D, TMEM266, RP11-358L22.2, LIN52, DOCK8-AS1, RNPC3, DRAXIN, LRRC2, C17orf75, MEFV, AP006285.1, AP006285.2, KLK11, SCRG1, CTD-3092A11.3, TTYH1, RNASE10, AICDA, ZNF283,
KCNJ14, RP11-624J6.2, ZNF302, AIRIM, PABIR3, RP4-569D19.5, RP11-345J4.5, IHO1, NPFFR1, PCDHA9, RCC2P6, WHAMM, GRM6, ZNF273, PRXL2C, LARP1B, UPF2, PRRG3, ID1, ZNF382, CABYR, DHFR2, MMACHC, LL0XNC01-221F2.2, GPAA1P2,
CTC-539A10.7, FBXO27, ODCP, AP1M1, RBFOX3, RABL2B, MTDH, CD28, HINT3, C1orf167, E2F3P2, BCRP7, YTHDF2P1, EIF5B, ZNF835, CTB-159G17.3, CCNB3P1, PMS2P1, ZNF620, METAP2, GMEB1, GIGYF2, LHFPL4, HCAR1, POLR1C,
ERC2, HEPACAM, LDLRAD2, NOS2P3, TUBD1, OPA3, LCMT2, SNRNP27, AAK1, MTCO2P22, ZNF556, CAPN12, LRRC8E, VSIG1, FTLP14, ZKSCAN3, LAIR1, MUC21, AHI1, RPL19P21, IFT54, ZBTB3, CYP1A2, RTBDN, LTBR,
PSPN, KIN, TRAPPC5, SUN3, NSRP1, GBP1P1, RP1-34L19.1, RP11-331G2.6, PBOV1, HMGB1P5, PCBD2, TMPRSS11BNL, CCL5, YIPF4, SKA1, KRT8P15, RP4-701O16.5, SLC19A4P, ZNF8, ARB2A, ZIM3, MMP13, FCAR, TCF23, CDK11A,
RP11-192H23.4, RPS11P6, FRMPD1, HRH4, RP11-570L14.1, ZBTB8A, WASH6P, FGF22, AC025335.1, VPS26AP1, GP5, C12orf43, NPAP1P2, GP6, RP11-383F6.1, CYP3A43, GNB5, YTHDC1, RP11-804M7.1, BNIPL, XPNPEP3, DYNC1I2, ODAD1, FUT1, AC069542.1,
NR1I3, TRAPPC2, STAG3L2, PLA2G4D, CD200, RP11-386I23.1, CTC-454I21.3, AC074019.2, TEDDM1, EIF4A2P3, RP5-1198O20.5, SPRYD4, MTCO3P22, RNF113B, PANO1, RP11-429P3.2, AC068044.1, BTBD7P1, EMC3-AS1, GNAQP1, SFSWAP, CICP27, TRIM73, VMAC, RP11-346J10.3,
ACTL7B, CWC25, ZBTB25, RASGRP3, FBXL8, AC083899.1, ASCL5, ZNF716, PRSS29P, ZBTB8B, RP11-385J1.3, MAPK9, CCDC149, RP11-471G13.2, OLA1P2, CYCSP5, CTC-518B2.8, RP11-350D23.4, RP5-837O21.2, OR1J1, CTD-2313J17.3, ZRSR2, TRIM16L, ZNF821, ZNF483,
MRPS15P1, EIF1AY, FAM177A1, CXorf38, RDH13, CLPTM1L, FBXW4, MRPL41, C8orf44, CATSPERG, RPS6P20, RPSAP51, TRUB2, EIF1P7, P2RX5-TAX1BP3, PYDC1, IGHVII-23-1, OR7D2, CFAP97D1, DNAAF1, BRICD5, ORC6, PNKP, NRDE2, FAM133B,
EMX2, HMGB1P39, ADAMTS6, U47924.6, GFOD2, SOX4, EIF3J, TMEM130, PEX26, AFMID, SNRPGP2, METTL21A, SLC26A8, FTLP6, CDHR4, RP11-458F8.3, MAS1, TMPRSS3, KBTBD12, ART3, CEP104, MYT1L, RP11-401L13.4, FAM167B, ATP1A4,
NOXA1, MTND4LP30, SMARCA4, RPL5P17, TMEM216, CROCCP1, TRIM7, RASEF, SLC35E3, UBE2Q2P1, IRGM, RP11-307A17.2, RP11-291L22.9, ORAI2, TAF1D, TBCCD1, RP11-339B9.1, C4BPA, CSF2RA, CACNG8, PIDD1, BBOF1, DHX9P1, SYNE4, CHST12,
TRIM41, CCNG1P1, RP11-566K19.12, FRMPD3, PCNX2, SH2D3A, PUS1, METTL2B, TIMM50, ZSCAN5A, RPL5P34, FRG1FP, FBXL18, RPL32P3, ATXN2, ZNF665, RBM34, RP11-346I3.2, AC110926.4, KCNK6, KB-1980E6.2, ERICH1, ROBO4, DYNC2I1, RSPH10B

Transcription factor: NEUROD2 (neuronal differentiation 2)
